PRB2 (Homo sapiens): relations recorded in curated interaction databases

PRB2 interacts with ASPH (IntAct/BioGRID) [PMID 32296183]; CDKN1B (BioGRID) [PMID 10825149]; CLK1 (IntAct/BioGRID) [PMID 32707033]; GTF2B (IntAct) [PMID 28514442]; HTN3 (BioGRID) [PMID 26544073]; MIEF2 (IntAct/BioGRID) [PMID 32296183].